GO term: cellular response to unfolded protein
Species: Danio rerio
Database: Gene Ontology annotations
Description: Any process that results in a change in state or activity of a cell (in terms of movement, secretion, enzyme production, gene expression, etc.) as a result of an unfolded protein stimulus.
Identifier: GO:0034620
Parent terms: is a response to unfolded protein; is a cellular response to topologically incorrect protein
Child terms with annotated genes: endoplasmic reticulum unfolded protein response (24)
Aspect: biological process
Evidence codes: IBA biological aspect of ancestor

Genes annotated directly (1):
- tmbim6 (transmembrane BAX inhibitor motif containing 6): involved in, IBA

Further genes annotated to more specific terms (24):
- amfrb (autocrine motility factor receptor b)
- asb11 (ankyrin repeat and SOCS box containing 11)
- atf4a (activating transcription factor 4a)
- atf6 (activating transcription factor 6)
- derl1 (derlin 1)
- derl3 (derlin 3)
- edem2 (ER degradation enhancing alpha-mannosidase like protein 2)
- edem3 (ER degradation enhancing alpha-mannosidase like protein 3)
- ern1 (endoplasmic reticulum to nucleus signaling 1)
- ern2 (endoplasmic reticulum to nucleus signaling 2)
- ero1a (endoplasmic reticulum oxidoreductase 1 alpha)
- ero1b (endoplasmic reticulum oxidoreductase 1 beta)
- herpud1 (homocysteine inducible ER protein with ubiquitin like domain 1)
- herpud2 (HERPUD family member 2)
- parp6b (poly (ADP-ribose) polymerase family, member 6b)
- rpap2 (RNA polymerase II associated protein 2)
- selenos (selenoprotein S)
- serp2 (stress-associated endoplasmic reticulum protein family member 2)
- si:ch211-282j22.3 (si:ch211-282j22.3)
- tmbim4 (transmembrane BAX inhibitor motif containing 4)
- tmtc4 (transmembrane O-mannosyltransferase targeting cadherins 4)
- wfs1a (Wolfram syndrome 1a (wolframin))
- wfs1b (Wolfram syndrome 1b (wolframin))
- yod1 (YOD1 deubiquitinase)
